Organism: Arabidopsis thaliana
Source: Plant Cistrome DAP-seq (O'Malley et al. 2016)
Assay: DAP-seq on PCR-amplified, unmethylated leaf genomic DNA
Peaks: 3511
Target rule: peak summit from 1,000 bp upstream to 200 bp downstream of the gene start

Genes with a peak near their start (1055):
AT1G16230, BZIP27, AT2G26970, QWRF7, AT5G04840, AT3G05905, DGAT2, AT5G55770, AT1G55290, AT2G18180, AT2G31490, DREB2A, AT1G10330, AT1G67856, CPN10, AT3G07260, CYP71B28, Fes1A, ATERDJ3A, PBG1, AT1G44414, AT2G31215, AT5G37420, CYCB2;2, SLP1,
AT1G75980, AT3G54120, AT1G34070, AT2G43200, BZO2H1, AT1G12411, AT2G29520, AT1G24580, AT2G40310, AT1G52560, AT2G12557, ftsh4, VMA10, AT1G26300, AT5G57120, AT5G52901, EMP1, AT2G20080, PIF4, AT5G64640, AT1G74320, AT1G67360, AT2G46540, TBL2, VPS26B,
AT1G59725, AT1G07190, ABCG31, ACHT4, RLP4, AT1G15970, AT1G14200, AT5G02430, PWP2, AT2G47950, UCNL, APC7, AT5G48480, CUL2, AT4G05430, AT1G33415, SAR1, AT5G56700, OBF5, AT5G51370, AT1G62510, AT1G45244, AT5G37460, AT1G14990, EXO70B1,
AT1G12870, AT1G03640, TIL2, TIL, DIP2, MPK9, CYP71B34, AT3G13310, AT4G14270, FIB1, TOPP1, SUVR4, HSF4, AT1G19390, AT4G09150, SAUR28, AT2G15900, SEC5A, AT5G19480, AT4G14290, AT3G53810, AT3G48900, AT4G33980, CDPMEK, AT1G69030,
PCNA2, AT5G42060, SOL1, AT2G29510, AT5G42310, AT4G28430, AT5G64572, XRCC3, TPK4, AT5G26640, AGO1, AT1G28190, PRR7, ECT2, PRE5, AT2G29810, FBA6, RTFL20, AT1G27280, BRIZ2, AT2G16586, AT2G20142, PHYE, CAF1b, AT1G57765,
AT3G09405, PMSR4, U2AF35B, AT3G22770, FUM1, AT3G10020, AT5G51440, DDB1A, AT3G44140, AT3G03060, AT1G03140, FLA20, RAB7A, RER1B, AT3G48400, AT1G19400, AT1G38790, AT3G55573, AT1G51340, AT2G30300, FBA8, RANBP1, AT4G03250, AT3G08960, RHA1,
AT4G29905, EPF2, AT4G33660, FH, HSP81-3, SYN1, RHL41, AT5G42740, DWF4, AT1G55200, PCNA1, AT3G18580, WAK4, D2HGDH, AT5G52150, AT2G27800, TPS12, EMB3142, AT2G37220, AT5G63195, AT2G25500, MCM8, Hop2, NTMC2T6.1, AT3G25600,
AT2G29820, AT2G17036, AT1G45332, AT2G23093, AT1G32610, AT1G78150, AT3G12190, AT2G24680, ZAT7, AT1G26800, AT1G54620, STY2, AT1G02740, AT1G13360, AT4G14260, AT5G48575, LSM1B, GSTF6, AT4G22760, DAR6, AtLEA4-1, AT1G13640, AT1G28510, AT3G57810, AT5G50270,
EMB2753, AT2G40360, AT5G12040, AT1G45242, AT2G23090, AT4G03120, AT1G29250, GER1, ABCB20, GALS1, AR192, AT3G45450, AT1G64490, AT2G25330, RABB1a, FKBP15-2, AT5G50136, AT4G16008, ARFA1F, AT4G27890, FAP2, TRM11, RTFL4, VDAC4, MSH7,
AT2G34370, AT5G39480, AT5G28262, PRN, AT4G25370, AT2G25910, AT3G26115, EXO70B2, AT5G52540, AT1G22960, AT2G35345, AT4G36988, AT3G59210, AT3G03610, ALMT9, SLAH2, AT3G17130, AT1G21722, HSFA7A, Hsp70-2, AT3G61390, AT2G32820, AT4G12334, AT1G48570, MEE49,
HSF A4A, AT3G05327, AT1G49938, AT5G42560, HSP90.1, SZF1, AT5G56920, ROF1, AT4G26390, ATCSLB05, AT4G33940, HSP70, AT1G57590, AT5G18065, AT3G01316, CAD3, LIS, GSTF7, AT5G60964, AT2G41160, XND1, AT1G78140, AT4G33930, CAD5, PRK4,
PHT1;9, AT3G13845, PnsB1, AT4G03130, CDS2, AT3G07250, RPS2, AT4G02541, AT4G17740, SLP3, ENODL5, AT5G39460, CYP72A8, AT2G13273, SK19, AT3G04997, AT5G02240, UBL5, DER1, AT3G14200, AT4G33905, AT2G07981, AT4G29980, AT5G23380, AT4G14272,
AT5G25280, AT5G53100, AT5G07810, ASG4, AT5G39785, PAO2, IDD16, AT3G30705, AT3G07150, AT5G52010, NIMIN-3, UBA 2, emb2411, AT3G52050, AT1G62730, AT1G11100, AT3G49330, DER2.2, AGO2, AT3G45245, AT3G07090, AT4G19070, AT2G29500, AT4G32590, AT5G03435,
MGT9, AT3G56590, CYP97A3, ERF13, LEW1, AT4G39925, AT1G04645, AT3G53600, AT1G35880, AT5G16030, AT4G01260, AT2G20950, PRORP1, ENODL11, AT1G19020, AT1G21550, VAMP724, DDB1B, AT5G02450, PDE345, AT3G04640, AT5G18040, AT5G28920, AT4G26790, HT1,
NRAMP6, Hsp70b, AT1G44608, AT4G27652, AT5G13130, AT5G60700, AT3G26890, AT5G60590, AOP1, AT2G41650, HSFA2, AT2G39415, AT2G19310, SCY1, Hop3, ftsh10, EBF2, AT5G40400, PRP40C, HSC70-1, AT1G52870, AT3G12460, LGT9, AGP21, AT3G26510,
AT3G55570, AT1G02420, NRPB8A, AT2G37800, SGT1A, AT1G53540, BOB1, AT5G03560, AT1G67000, AT3G52040, CA1, EMB2107, ORS1, FER2, AT1G19025, NRPD7, AT3G02460, GLR1.1, SVR7, AT5G18470, SPDS3, LUL2, PIP1B, PI4K GAMMA 7, AT4G37130,
AT1G67910, CCD1, MBF1C, ASG1, EER4, AT1G61740, HDA08, HSP70T-2, AT5G25100, AT5G24080, AT5G43660, AT5G59610, AT3G48240, RPN1B, RTFL17, FUT12, AT3G20590, AT1G20225, AT3G09340, AT2G38430, AT2G46900, PSK6, TTL4, PNM1, HSP23.6-MITO,
AT4G28480, AT4G34412, PTEN1, AT1G07400, AT1G06810, AT1G67470, MAC5A, AT1G20430, AT5G65920, AT5G37667, AT3G47550, AT5G45630, AT4G16720, AT2G21980, SNL1, AT2G24285, SAMC2, AT3G12150, AT3G12050, AT3G44190, AT1G67300, SNRK2.2, TCH3, AT1G71000, AT3G24516,
SUS6, AT3G17410, AT4G27885, AT5G23480, AT3G63340, AT4G18450, TLP8, AT1G67920, AT1G72960, AT2G25510, AT5G56960, AT4G06479, AT4G29770, SEP2, AT-HSFA7B, ATX1, AT3G53550, PLA-I{beta]2, AT2G16870, AT5G18340, AT4G16140, XXT3, AT4G09647, VIM1, TPP,
AT4G12240, AT2G27580, AT1G51020, AT1G09421, PGK, AT5G01440, AT5G18970, AT5G15940, AT1G19040, AT3G49320, AT5G10340, AT5G35320, AT5G63200, AT5G52780, SS2, AT5G51055, AT1G12855, AT4G22635, AT1G48830, AT1G08900, AT1G69330, AT3G20885, AT4G26488, SKIP3, AT3G01185,
LCR56, AT5G20447, NTMC2T5.2, AT3G61389, AtRZ-1b, AT4G30490, AT2G46600, AT2G38840, AT4G21110, AT3G49720, AT3G62260, ARF13, HSA32, GAUT12, AT2G01021, AT2G32910, TPR5, AT5G47570, AGP19, AT1G23160, MEE50, COBL2, CYP718, RD28, TOC75-IV,
AT1G02952, KAPP, SDR1, LCR61, AT5G09890, AT1G70949, AT5G37570, AT1G16040, AT4G11211, AT5G15550, AT4G15790, AT1G07020, AT3G57480, MIR169c, SK18, AT5G03445, AT2G06000, PUX5, AT2G46787, SUB1, CYP81D8, AT1G08400, MGT7, AT4G04260, GR1,
AT3G05835, HSP60, MPK12, AT1G74875, BGAL9, AT3G09440, CDC48B, AT4G31620, AT4G27657, CYP71B8, AT1G29040, AT3G50560, AT4G33666, FER4, AT1G08040, AT4G13490, HMA3, TRANS11, KCS13, AT1G69250, ALMT12, AT5G14602, TAF7, AT2G40290, DVL21,
AT5G01260, PEX11C, AT2G23834, AT1G19210, AT3G53910, Phox2, AT3G19300, AT4G00390, AT1G63840, AT2G41233, OTP81, AT2G43560, AT3G15909, AtCDC48B, AT2G31480, AT5G14210, AT2G18721, AT1G30300, AT1G21560, AT2G03565, AT5G02170, AT5G02385, AT3G13525, NF-YB13, TOM22-I,
AT5G43440, AT1G54215, MYB65, AT2G30615, AT4G34290, AT1G07330, AT2G14880, SKP2A, AT1G59860, AT5G10320, AT1G72660, AT1G16840, AT5G10880, AT2G43018, FIB, AT4G25550, AT5G19270, SWEET1, AT3G46390, NAC016, REF6, AT5G09910, AT1G32620, SBPASE, AT5G61570,
GSTU5, AT2G32090, AT4G02425, ALDH3I1, AT2G20940, PHB2, BZIP28, AT5G54560, AT2G47740, TPPC, AT4G31060, AT3G25013, AT4G26180, AT4G26385, AT2G29360, AT1G32730, AT3G55795, AT5G02815, WRKY9, SPX2, AT2G18970, COL9, FRS3, DRP4A, UGLYAH,
Hsp70-15, RTFL15, AT5G60150, AT4G08097, AT4G37560, iPGAM2, scpl50, AT5G58480, AT5G35960, AT1G11730, AT4G10320, CYP96A13, AT1G14300, AT2G33680, EYE, SR30, AT5G03705, CFM2, Hsp89.1, AKR2, HSP101, AT5G38100, AT2G24300, BHLH92, BI1,
AT1G33490, OLEO1, MIR781a, AT1G73380, CYP94B3, AT4G14370, AT4G14300, AT2G43500, AT1G03150, AT5G44690, J3, AT5G55970, AT3G15710, DSK2, AT5G13200, AT2G03770, AT2G01023, AT1G54050, AT1G50140, AT2G45720, LGT8, AT1G59910, TIN1, AT5G64395, AT2G39420,
AT5G07380, AT3G04220, AT1G21340, AT3G19610, AT4G08910, FKF1, CNGC16, SAL2, AT1G64500, AT4G22740, AT1G20925, AT1G77420, PRF3, AT5G46160, AT5G02070, FdC2, AT2G44600, AT5G49555, RPL10B, AT3G11770, AT3G53830, AT1G06900, AT1G26270, AT4G30500, AT5G50460,
AT5G57250, AT1G55530, AT2G02750, UGT73B2, HSP81-2, AT4G17585, AT3G60180, AT-HSFB2B, HIP1, AT2G41415, AT3G08600, AT1G21670, AT2G01010, AT2G27200, AT2G25355, AT2G18530, CYP735A2, AT5G24250, PMZ, AT1G21350, AT5G60800, AT5G40880, AT2G44130, WUS, AT5G61510,
AT3G24517, AT3G15770, NLP7, SDG37, AT1G35660, IGMT4, NUP155, DAZ3, PAP19, AT2G21550, AT5G57460, AT5G45472, AT5G39600, AT3G62070, MIR156h, CAX4, AT5G46450, SAUR27, CR88, AT3G58820, AT5G55290, AT3G48220, MTHSC70-2, AT3G48237, INT3,
FNR1, AT2G29830, NUDT12, CAX3, AT2G32140, HD2C, AT5G09655, AT1G32280, AT5G03710, AT5G57210, AT3G20180, AT5G64950, AT4G38060, SUC1, AT1G63660, AT1G31790, CTF18, ACT7, AT5G48570, MAP1D, AT1G11110, AT4G10330, SNRK2.3, COBL10, AT2G21120,
ABO6, MKS1, AT5G41950, MIR850, AT4G28100, FaTA, SR45a, MCD1, AT1G67365, AT4G34415, ATS9, LIL3:2, AT5G03460, AT5G60963, AT5G37670, AT5G46600, AT1G37000, AT4G03115, PP2-A1, GSTU2, AT4G17616, AT4G08267, AT1G76840, PRP39, AT1G41820,
AT4G21310, AT1G13850, AT1G67690, TPR2, AT3G58193, AT1G31485, MST1, AT5G06280, AT5G46610, LATE, MAC5B, AT2G18670, AT1G22110, AT5G17410, AT3G58196, AT5G18037, AT3G52285, AT1G65230, AT3G26855, AT5G58530, AT1G66080, AT4G32610, ABCI17, PEX7, AT3G51320,
RTFL5, AT3G02500, GRIK1, AT5G33300, U6acat, AT1G31450, PDX1.2, AT4G15545, AT5G02811, AT4G19045, MGD2, SNL3, HDT4, PPa1, VTI13, TO2, AT5G03440, AT3G47543, UXS3, RHL2, AT1G68700, NdhO, SCL33, AT2G20930, JAZ10,
UNE1, AT5G60090, AT3G41979, LHCB4.2, AT5G06450, AT3G17350, AUG2, AT3G45242, AT1G29030, AT4G20330, APX3, AT5G07650, CPN60A, AT5G18475, AT5G43211, AT1G19290, AT1G14205, AT2G42650, ABCB21, UBP25, SMC6A, AT1G03560, AT4G05240, SR34b, AT3G18900,
AT1G26900, RPS18C, IQD3, CYCB1;4, NAC069, VIN3, AT2G17975, AT4G20160, CDC48, PLA2-DELTA, AT5G39800, AT2G08986, AT1G04420, CNGC14, U2A', CNBT1, AT3G25550, AT1G72100, CLPB4, AT3G23910, AARE, AT5G54165, AT1G16080, PSAF, SEC6,
AT2G18780, AT5G27290, BGLU18, DIC3, AT3G61010, AT1G30290, NAT12, AT4G02920, PRA1.C, AT3G22022, AT1G03070, ASIL1, AGL105, UBC2, AT4G32580, AT3G25011, AT1G64260, AT1G56100, 2-Cys Prx B, AT1G66090, AT4G20340, AT5G06550, CYP735A1, AT5G27300, AT3G46070,
AT1G66553, AT4G38500, HDA15, AT5G01650, AT5G37400, AT1G22270, LOS2, NAC2, HSP17.6II, GILP, HSP17.6A, FTSH12, AT3G13230, AT4G08270, AT1G12850, SRF3, AT3G50620, AT4G12405, AT5G42170, AT1G24030, FLA1, CLPR4, AT5G50140, AT3G20890, AT5G14011,
CIPK7, AT2G40095, AT2G29930, AT3G13680, AT3G27360, COPT6, AT3G47070, UMAMIT7, AT2G20560, MIR863, PNP-A, AT1G01450, AT2G18720, AT1G24420, SEC22, LBD22, AT1G80470, AT2G17020, YAO, AT1G07500, AT3G11810, AT3G18779, AT5G22530, cpHsc70-2, AT1G26660,
AT1G27090, DRG1, AT5G55840, AT2G17030, AT4G09530, AT1G74240, AT3G25750, AT2G41620, AT4G37022, RABG3B, AT4G15420, AT2G44120, AT1G52860, AT1G22200, AT2G16890, CAD2, AT2G24513, AT3G13010, Cpn60beta2, CML23, AT1G45403, VIP2, AT1G09150, AT3G41761, EPR1,
IMS2, SIC, AT5G23490, CYP71B4, GDPD3, AT4G23930, AT5G64400, RBP47A, AT5G03900, AT4G33550, TCP9, AT2G01020, RP2, ZAT6, AT1G30070, AT4G17780, AT3G56720, MSRB8, AT4G23880, AT1G11660, AT1G71810, AT5G11140, AT3G57220, LSU2, AT1G76280,
PRR9, J2, TPX1, AT1G08845, HCF173

Regulon: AT-HSFB2B binding targets
Family: HSF
Product: winged-helix DNA-binding transcription factor family protein
GEO sample: GSM1925346
